Organism: Rattus norvegicus
Source: Alliance of Genome Resources disease annotations
Evidence codes: IEA electronic annotation; IMP mutant phenotype

Associated genes (2):
- Igfbp3 (insulin-like growth factor binding protein 3): marker via orthology, IEA based on IGFBP3 (Hsa)
- Otc (ornithine transcarbamylase): implicated via orthology, IEA based on ARG3 (Sce), OTC (Hsa), Otc (Mmu) | implicated, IMP PMID:7827141

Disease: ornithine carbamoyltransferase deficiency
An urea cycle disorder that involves a mutated and ineffective form of the enzyme ornithine transcarbamylase.
Identifier: DOID:9271
Synonyms: deficiency disease, ornithine carbamoyltransferase; deficiency of citrulline phosphorylase; Ornithine Transcarbamylase Deficiencies; Ornithine Transcarbamylase Deficiency; Ornithine Transcarbamylase Deficiency Disease; ORNITHINE TRANSCARBAMYLASE DEFICIENCY, HYPERAMMONEMIA DUE TO
Parent terms: is a X-linked monogenic disease; is a Hyperammonemia; is a urea cycle disorder
